olfactory nerve
Mus musculus, Alliance of Genome Resources curated wild-type expression

Identifier: EMAPA:17797
Parent terms: is a cranial nerve; part of olfactory system
Child terms with annotated genes: vomeronasal branch of olfactory I nerve (12)
Aspect: anatomical structure

Genes expressed here (82):
- Adgrg1 (adhesion G protein-coupled receptor G1): (TS24, RNA in situ) PMID:32857879; (TS20, RNA in situ) PMID:32857879; 1 more
- Alk (anaplastic lymphoma kinase): (TS24, immunohistochemistry) PMID:16458083
- Alx3 (aristaless-like homeobox 3): (TS20, RNA in situ) PMID:32857879; (TS24, RNA in situ) PMID:32857879; 1 more
- Calb2 (calbindin 2): (TS27, immunohistochemistry) PMID:18260139
- Calca (calcitonin/calcitonin-related polypeptide, alpha): (TS26, immunohistochemistry) PMID:8261138; (TS22, RNA in situ) PMID:9724458; 5 more
- Chd7 (chromodomain helicase DNA binding protein 7): (TS20, knock-in reporter) PMID:17334657
- Clca3a1 (chloride channel accessory 3A1): (TS25, RNA in situ) PMID:19210762; (TS21, RNA in situ) PMID:19210762
- Cntn1 (contactin 1): (TS21, RNA in situ) PMID:32857879; (TS20, RNA in situ) PMID:32857879; 1 more
- Cntn2 (contactin 2): (TS24, immunohistochemistry) PMID:8089271; (TS21, immunohistochemistry) PMID:8089271
- Dpysl3 (dihydropyrimidinase-like 3): (TS24, RNA in situ) PMID:32857879; (TS21, RNA in situ) PMID:32857879; 1 more
- Ecrg4 (ECRG4 augurin precursor): (TS28, RT-PCR) PMID:21349154
- Efna5 (ephrin A5): (TS20, immunohistochemistry) PMID:20738842
- Emx1 (empty spiracles homeobox 1): (TS28, immunohistochemistry) PMID:8843394; (TS22, immunohistochemistry) PMID:8843394; 4 more
- Eva1c (eva-1 homolog C): (TS22, immunohistochemistry) PMID:24040182
- Fabp7 (fatty acid binding protein 7, brain): (TS28, RNA in situ) PMID:7956838; (TS28, immunohistochemistry) PMID:7956838; 6 more
- Fn1 (fibronectin 1): (TS20, immunohistochemistry) PMID:7813040
- Frzb (frizzled-related protein): (TS22, RNA in situ) PMID:30256452; (TS24, RNA in situ) PMID:32857879; 1 more
- Fyn (Fyn proto-oncogene, Src family tyrosine kinase): (TS20, RNA in situ) PMID:32857879; (TS21, RNA in situ) PMID:32857879; 1 more
- Gabra2 (gamma-aminobutyric acid type A receptor subunit alpha 2): (TS20, immunohistochemistry) PMID:16101898; (TS22, immunohistochemistry) PMID:16101898
- Gabra6 (gamma-aminobutyric acid type A receptor subunit alpha 6): (TS22, immunohistochemistry) PMID:16101898
- Gap43 (growth associated protein 43): (TS21, immunohistochemistry) PMID:20723208; (TS20, immunohistochemistry) PMID:20723208; 1 more
- Gfap (glial fibrillary acidic protein): (TS28, immunohistochemistry) PMID:8201022
- Gipc1 (GIPC PDZ domain containing family, member 1): (TS22, immunohistochemistry) PMID:10414980
- Gnrh1 (gonadotropin releasing hormone 1): (TS21, immunohistochemistry) PMID:7813040; (TS22, immunohistochemistry) PMID:16101898; 2 more
- Hes1 (hes family bHLH transcription factor 1): (TS24, RNA in situ) PMID:32857879; (TS20, RNA in situ) PMID:32857879; 1 more
- Hey2 (hairy/enhancer-of-split related with YRPW motif 2): (TS22, RNA in situ) PMID:32857879; (TS20, RNA in situ) PMID:32857879; 1 more
- Heyl (hairy/enhancer-of-split related with YRPW motif-like): (TS22, RNA in situ) PMID:32857879; (TS24, RNA in situ) PMID:32857879; 1 more
- Homer1 (homer scaffolding protein 1): (TS22, immunohistochemistry) PMID:32070057; (TS27, immunohistochemistry) PMID:32070057
- Homer2 (homer scaffolding protein 2): (TS22, immunohistochemistry) PMID:32070057; (TS27, immunohistochemistry) PMID:32070057
- Homer3 (homer scaffolding protein 3): (TS28, immunohistochemistry) PMID:32070057; (TS22, immunohistochemistry) PMID:32070057; 1 more
- Hspg2 (perlecan (heparan sulfate proteoglycan 2)): (TS27, immunohistochemistry) PMID:18570250; (TS23, immunohistochemistry) PMID:18570250
- L1cam (L1 cell adhesion molecule): (TS27, immunohistochemistry) PMID:8201022; (TS27, immunohistochemistry) PMID:1723996; 3 more
- Lgals1 (lectin, galactose binding, soluble 1): (TS27, immunohistochemistry) PMID:9727835; (TS24, immunohistochemistry) PMID:9727835; 1 more
- Lypd1 (Ly6/Plaur domain containing 1): (TS23, RNA in situ) PMID:21267068
- Map3k12 (mitogen-activated protein kinase kinase kinase 12): (TS23, immunohistochemistry) PMID:15749080
- Marcks (myristoylated alanine rich protein kinase C substrate): (TS25, immunohistochemistry) PMID:12888215
- Mmd2 (monocyte to macrophage differentiation-associated 2): (TS24, RNA in situ) PMID:32857879; (TS20, RNA in situ) PMID:32857879; 1 more
- Mpz (myelin protein zero): (TS24, RNA in situ) PMID:32857879; (TS20, RNA in situ) PMID:32857879; 1 more
- Ncam1 (neural cell adhesion molecule 1): (TS20, immunohistochemistry) PMID:20723208; (TS20, immunohistochemistry) PMID:10861539; 9 more
- Ncam2 (neural cell adhesion molecule 2): (TS23, immunohistochemistry) PMID:20723208; (TS20, immunohistochemistry) PMID:20723208
- Ncan (neurocan): (TS20, immunohistochemistry) PMID:10861539
- Nell2 (NEL-like 2): (TS24, RNA in situ) PMID:32857879; (TS21, RNA in situ) PMID:32857879; 1 more
- Nes (nestin): (TS21, immunohistochemistry) PMID:18366138
- Ngfr (nerve growth factor receptor (TNFR superfamily, member 16)): (TS27, immunohistochemistry) PMID:18570250; (TS23, immunohistochemistry) PMID:18570250; 2 more
- Nhlrc2 (NHL repeat containing 2): (TS23, RNA in situ) PMID:21267068
- Nqo1 (NAD(P)H dehydrogenase, quinone 1): (TS23, immunohistochemistry) PMID:20723208; (TS20, immunohistochemistry) PMID:20723208
- Nrp1 (neuropilin 1): (TS20, immunohistochemistry) PMID:20723208; (TS27, immunohistochemistry) PMID:9742149; 5 more
- Ntf3 (neurotrophin 3): (TS25, knock-in reporter) PMID:12815759; (TS26, knock-in reporter) PMID:12815759; 2 more
- Omp (olfactory marker protein): (TS21, immunohistochemistry) PMID:18417704; (TS27, immunohistochemistry) PMID:8221886; 4 more
- Or10a4 (olfactory receptor family 10 subfamily A member 4): (TS24, knock-in reporter) PMID:20723208
- Or8a1b (olfactory receptor family 8 subfamily A member 1B): (TS24, knock-in reporter) PMID:20723208
- Plagl1 (pleiomorphic adenoma gene-like 1): (TS28, RNA in situ) PMID:11578877
- Plp1 (proteolipid protein (myelin) 1): (TS21, RNA in situ) PMID:32857879; (TS20, RNA in situ) PMID:32857879; 1 more
- Plxna1 (plexin A1): (TS28, immunohistochemistry) PMID:11241833; (TS24, immunohistochemistry) PMID:11241833
- Prph (peripherin): (TS22, immunohistochemistry) PMID:16101898; (TS22, immunohistochemistry) PMID:7958458; 2 more
- Ptn (pleiotrophin): (TS21, RNA in situ) PMID:32857879; (TS20, RNA in situ) PMID:32857879; 1 more
- Ptprg (protein tyrosine phosphatase receptor type G): (TS22, knock-in reporter) PMID:16782895
- Ptprz1 (protein tyrosine phosphatase receptor type Z, polypeptide 1): (TS21, RNA in situ) PMID:32857879; (TS20, RNA in situ) PMID:32857879; 2 more
- Reln (reelin): (TS22, RNA in situ) PMID:9337136
- Robo1 (roundabout guidance receptor 1): (TS26, immunohistochemistry) PMID:18417704
- Robo2 (roundabout guidance receptor 2): (TS26, knock-in reporter) PMID:18417704; (TS23, immunohistochemistry) PMID:20723208; 3 more
- Robo3 (roundabout guidance receptor 3): (TS20, immunohistochemistry) PMID:30697732; (TS21, immunohistochemistry) PMID:30697732
- S100b (S100 protein, beta polypeptide, neural): (TS24, immunohistochemistry) PMID:23862023
- Sema3b (sema domain, immunoglobulin domain (Ig), short basic domain, secreted, (semaphorin) 3B): (TS24, RNA in situ) PMID:32857879; (TS21, RNA in situ) PMID:32857879
- Sema6a (sema domain, transmembrane domain (TM), and cytoplasmic domain, (semaphorin) 6A): (TS24, RNA in situ) PMID:32857879; (TS20, RNA in situ) PMID:32857879; 1 more
- Sfrp5 (secreted frizzled-related sequence protein 5): (TS20, RNA in situ) PMID:32857879; (TS24, RNA in situ) PMID:32857879; 1 more
- Slc17a5 (solute carrier family 17 (anion/sugar transporter), member 5): (TS23, immunohistochemistry) PMID:16023578
- Slc30a3 (solute carrier family 30 (zinc transporter), member 3): (TS26, RNA in situ) PMID:12401442
- Slit1 (slit guidance ligand 1): (TS21, knock-in reporter) PMID:18417704; (TS26, knock-in reporter) PMID:18417704
- Slit2 (slit guidance ligand 2): (TS26, knock-in reporter) PMID:18417704; (TS21, knock-in reporter) PMID:18417704
- Sostdc1 (sclerostin domain containing 1): (TS24, RNA in situ) PMID:32857879
- Sox10 (SRY (sex determining region Y)-box 10): (TS22, immunohistochemistry) PMID:32857879; (TS22, immunohistochemistry) PMID:30256452; 10 more
- Sox5 (SRY (sex determining region Y)-box 5): (TS21, RNA in situ) PMID:32857879; (TS24, RNA in situ) PMID:32857879; 1 more
- Sparc (secreted acidic cysteine rich glycoprotein): (TS28, immunohistochemistry) PMID:18366138; (TS21, immunohistochemistry) PMID:18366138
- Stmn1 (stathmin 1): (TS28, immunohistochemistry) PMID:11226711
- Stmn2 (stathmin-like 2): (TS28, immunohistochemistry) PMID:11226711; (TS20, immunohistochemistry) PMID:11226711
- Tjp1 (tight junction protein 1): (TS27, immunohistochemistry) PMID:8201022; (TS28, immunohistochemistry) PMID:8201022; 1 more
- Tnc (tenascin C): (TS23, immunohistochemistry) PMID:18570250; (TS27, immunohistochemistry) PMID:18570250
- Tubb3 (tubulin, beta 3 class III): (TS20, immunohistochemistry) PMID:32857879; (TS20, immunohistochemistry) PMID:23862023; 16 more
- Vsnl1 (visinin-like 1): (TS25, immunohistochemistry) PMID:22138150
- Zbtb20 (zinc finger and BTB domain containing 20): (TS21, RNA in situ) PMID:32857879; (TS24, RNA in situ) PMID:32857879; 1 more
- Zdhhc2 (zinc finger, DHHC domain containing 2): (TS23, RNA in situ) PMID:21267068

Further genes annotated to more specific terms (5):
- Elavl3 (ELAV like RNA binding protein 3)
- Nrp2 (neuropilin 2)
- Uchl1 (ubiquitin carboxy-terminal hydrolase L1)
- Nos1 (nitric oxide synthase 1, neuronal)
- Elavl4 (ELAV like RNA binding protein 4)
